# PCGF3 (polycomb group ring finger 3)

Organism: Homo sapiens
Source: ChIP-Atlas target genes
Method: ChIP-seq peaks within 1 kb of the transcription start site, averaged over public experiments; at most 1,000 genes are listed

Genes ranked by mean peak score (18):
- MTRNR2L2 (MT-RNR2 like 2 (pseudogene))
- MTRNR2L8 (MT-RNR2 like 8 (pseudogene))
- NME8 (NME/NM23 family member 8)
- RGPD2 (RANBP2 like and GRIP domain containing 2)
- RGPD1 (RANBP2 like and GRIP domain containing 1)
- SNX16 (sorting nexin 16)
- CYP4F11 (cytochrome P450 family 4 subfamily F member 11)
- MTRNR2L10 (MT-RNR2 like 10 (pseudogene))
- CHMP7 (charged multivesicular body protein 7)
- ASXL1 (ASXL transcriptional regulator 1)
- ANP32B (acidic nuclear phosphoprotein 32 family member B)
- USP3 (ubiquitin specific peptidase 3)
- EEF1A1 (eukaryotic translation elongation factor 1 alpha 1)
- CCNT1 (cyclin T1)
- PGK1 (phosphoglycerate kinase 1)
- KMT2C (lysine methyltransferase 2C)
- H2BC5 (H2B clustered histone 5)
- H1-4 (H1.4 linker histone, cluster member)
